# P2RX4

Organism: Homo sapiens
Source: miEAA, NPInter precursor

microRNAs (3):
- hsa-mir-98
- hsa-mir-196a-2
- hsa-mir-150
